Organism: Homo sapiens
Source: Enrichr library DisGeNET
Set type: genes associated with a disease
Resource: https://www.disgenet.org

Genes (16):
- IL1RN (interleukin 1 receptor antagonist)
- CALR (calreticulin)
- TLR4 (toll like receptor 4)
- C6 (complement C6)
- IL1A (interleukin 1 alpha)
- IL1B (interleukin 1 beta)
- CFD (complement factor D)
- MTA2 (metastasis associated 1 family member 2)
- C4A (complement C4A (Chido/Rodgers blood group))
- DNASE1L3 (deoxyribonuclease 1L3)
- C1R (complement C1r)
- C7 (complement C7)
- C2 (complement C2)
- MBL2 (mannose binding lectin 2)
- TRIM21 (tripartite motif containing 21)
- C5 (complement C5)

Gene set: Complement deficiency disease
